# serine racemase activity

Organism: Gallus gallus
Source: Gene Ontology annotations
Aspect: molecular function
Evidence codes: IBA biological aspect of ancestor; IEA electronic annotation

Catalysis of the reaction: L-serine = D-serine.

Genes annotated directly (1):
- SRR (serine racemase): enables, IEA; IBA

Identifier: GO:0030378
Parent terms: is a amino-acid racemase activity
